cAMP-dependent protein kinase regulator activity
Homo sapiens, Harmonizome dataset GO Molecular Function Annotations 2023

Modulation of the activity of the enzyme cAMP-dependent protein kinase. (Gene Ontology, GO_0008603)

Link: http://amigo.geneontology.org/amigo/term/GO:0008603
Set type: molecular function
Association: gene-molecular function associations from curated gene annotations
Measurement: association by literature curation

Genes (11):
- PKIA (cAMP-dependent protein kinase inhibitor alpha)
- CXCL10 (C-X-C motif chemokine ligand 10)
- PRKAG2 (protein kinase AMP-activated non-catalytic subunit gamma 2)
- PRKAR2B (protein kinase cAMP-dependent type II regulatory subunit beta)
- PKIG (cAMP-dependent protein kinase inhibitor gamma)
- PRKAR1B (protein kinase cAMP-dependent type I regulatory subunit beta)
- PKIB (cAMP-dependent protein kinase inhibitor beta)
- PPP1R1B (protein phosphatase 1 regulatory inhibitor subunit 1B)
- PRKAG1 (protein kinase AMP-activated non-catalytic subunit gamma 1)
- PRKAR2A (protein kinase cAMP-dependent type II regulatory subunit alpha)
- PRKAR1A (protein kinase cAMP-dependent type I regulatory subunit alpha)
